microRNA set: female meiotic nuclear division
Species: Homo sapiens
Database: miEAA, miRPathDB GO Biological process mature

microRNAs (5):
- hsa-miR-100-5p
- hsa-miR-155-5p
- hsa-miR-181b-5p
- hsa-miR-183-5p
- hsa-miR-99a-5p
